YUKSEL-VOGEL-BAUER SYNDROME
Rattus norvegicus, Rat Genome Database disease ontology annotations

This disease is a multisystemic disorder characterized by variable congenital defects involving the brain, kidney, heart, and/or skeletal system.

Identifier: DOID:9008448
Synonyms: DLG5-RELATED DISORDER; YUVOB
Parent terms: is a syndrome; is a Multiple Abnormalities
Evidence codes: ISO sequence orthology

Genes annotated directly (1):
- Dlg5 (discs large MAGUK scaffold protein 5): ISO from ClinVar; ISO from OMIM
